Organism: Bos taurus
Source: Gene Ontology annotations
Aspect: biological process
Evidence codes: IEA electronic annotation

Genes annotated directly (1):
- NOTCH1 (notch receptor 1): involved in, IEA

Further genes annotated to more specific terms (1):
DLL1

GO term: arterial endothelial cell differentiation
The process in which a relatively unspecialized endothelial cell acquires specialized features of an arterial endothelial cell, a thin flattened cell that lines the inside surfaces of arteries.
Identifier: GO:0060842
Parent terms: is a blood vessel endothelial cell differentiation
Child terms with annotated genes: arterial endothelial cell fate commitment (1)
